CYTOCHROME-C OXIDASE DEFICIENCY DISEASE
Homo sapiens, Enrichr library Jensen DISEASES Curated 2025

Set type: genes associated with a disease
Resource: http://diseases.jensenlab.org/

Genes (77):
- AIFM1 (apoptosis inducing factor mitochondria associated 1)
- BCS1L (BCS1 ubiquinol-cytochrome c reductase complex chaperone)
- BTD (biotinidase)
- COA3 (cytochrome c oxidase assembly factor 3)
- COA5 (cytochrome c oxidase assembly factor 5)
- COA6 (cytochrome c oxidase assembly factor 6)
- COA7 (cytochrome c oxidase assembly factor 7)
- COA8 (cytochrome c oxidase assembly factor 8)
- COX10 (cytochrome c oxidase assembly factor heme A:farnesyltransferase COX10)
- COX14 (cytochrome c oxidase assembly factor COX14)
- COX15 (cytochrome c oxidase assembly factor COX15)
- COX20 (cytochrome c oxidase assembly factor COX20)
- COX5A (cytochrome c oxidase subunit 5A)
- COX6B1 (cytochrome c oxidase subunit 6B1)
- COX8A (cytochrome c oxidase subunit 8A)
- COXFA4 (cytochrome c oxidase associated subunit FA4)
- DLAT (dihydrolipoamide S-acetyltransferase)
- DLD (dihydrolipoamide dehydrogenase)
- EARS2 (glutamyl-tRNA synthetase 2, mitochondrial)
- ECHS1 (enoyl-CoA hydratase, short chain 1)
- ETHE1 (ETHE1 persulfide dioxygenase)
- FARS2 (phenylalanyl-tRNA synthetase 2, mitochondrial)
- FASTKD2 (FASTK mitochondrial RNA regulator 2)
- FBXL4 (F-box and leucine rich repeat protein 4)
- FOXRED1 (FAD dependent oxidoreductase domain containing 1)
- GFM1 (G elongation factor mitochondrial 1)
- GFM2 (GTP dependent ribosome recycling factor mitochondrial GFM2)
- GTPBP3 (GTP binding protein 3, mitochondrial)
- HIBCH (3-hydroxyisobutyryl-CoA hydrolase)
- IARS2 (isoleucyl-tRNA synthetase 2, mitochondrial)
- LIAS (lipoic acid synthetase)
- LIPT1 (lipoyltransferase 1)
- LRPPRC (leucine rich pentatricopeptide repeat containing)
- MRPL39 (mitochondrial ribosomal protein L39)
- MTFMT (mitochondrial methionyl-tRNA formyltransferase)
- NARS2 (asparaginyl-tRNA synthetase 2, mitochondrial)
- NDUFA1 (NADH:ubiquinone oxidoreductase subunit A1)
- NDUFA10 (NADH:ubiquinone oxidoreductase subunit A10)
- NDUFA11 (NADH:ubiquinone oxidoreductase subunit A11)
- NDUFA12 (NADH:ubiquinone oxidoreductase subunit A12)
- NDUFA2 (NADH:ubiquinone oxidoreductase subunit A2)
- NDUFA9 (NADH:ubiquinone oxidoreductase subunit A9)
- NDUFAF2 (NADH:ubiquinone oxidoreductase complex assembly factor 2)
- NDUFAF5 (NADH:ubiquinone oxidoreductase complex assembly factor 5)
- NDUFAF6 (NADH:ubiquinone oxidoreductase complex assembly factor 6)
- NDUFS1 (NADH:ubiquinone oxidoreductase core subunit S1)
- NDUFS2 (NADH:ubiquinone oxidoreductase core subunit S2)
- NDUFS3 (NADH:ubiquinone oxidoreductase core subunit S3)
- NDUFS4 (NADH:ubiquinone oxidoreductase subunit S4)
- NDUFS7 (NADH:ubiquinone oxidoreductase core subunit S7)
- NDUFS8 (NADH:ubiquinone oxidoreductase core subunit S8)
- NDUFV1 (NADH:ubiquinone oxidoreductase core subunit V1)
- NDUFV2 (NADH:ubiquinone oxidoreductase core subunit V2)
- PDHA1 (pyruvate dehydrogenase E1 subunit alpha 1)
- PDHB (pyruvate dehydrogenase E1 subunit beta)
- PDHX (pyruvate dehydrogenase complex component X)
- PDSS2 (decaprenyl diphosphate synthase subunit 2)
- PET100 (PET100 cytochrome c oxidase chaperone)
- PET117 (PET117 cytochrome c oxidase chaperone)
- PNPT1 (polyribonucleotide nucleotidyltransferase 1)
- POLG (DNA polymerase gamma, catalytic subunit)
- SCO1 (synthesis of cytochrome C oxidase 1)
- SCO2 (synthesis of cytochrome C oxidase 2)
- SDHA (succinate dehydrogenase complex flavoprotein subunit A)
- SDHAF1 (succinate dehydrogenase complex assembly factor 1)
- SERAC1 (serine active site containing 1)
- SLC19A3 (solute carrier family 19 member 3)
- SLC25A19 (solute carrier family 25 member 19)
- SUCLA2 (succinate-CoA ligase ADP-forming subunit beta)
- SUCLG1 (succinate-CoA ligase GDP/ADP-forming subunit alpha)
- SURF1 (SURF1 cytochrome c oxidase assembly factor)
- TACO1 (translational activator of cytochrome c oxidase I)
- TPK1 (thiamin pyrophosphokinase 1)
- TRMU (tRNA mitochondrial 2-thiouridylase)
- TSFM (Ts translation elongation factor, mitochondrial)
- TTC19 (tetratricopeptide repeat domain 19)
- UQCRQ (ubiquinol-cytochrome c reductase complex III subunit VII)
